# Vandetanib

Organism: Homo sapiens
Source: DSigDB
Evidence: kinase inhibitor profiling, Roche panel

Targets (1):
- KDR (kinase insert domain receptor): Ki 6.30957 nM
